CSF1-CSF1R complex
Rattus norvegicus, Gene Ontology annotations

A protein complex consisting of a macrophage colony-stimulating factor (CSF1, also called M-CSF) dimer bound to a dimerized receptor (CSF1R, also called FMS). Receptor dimerization requires the presence of the ligand.

Identifier: GO:1990682
Synonyms: CSF1:C-FMS complex; M-CSF:FMS complex; macrophage colony-stimulating factor:receptor complex
Parent terms: is a protein-containing complex
Aspect: cellular component
Evidence codes: IBA biological aspect of ancestor; ISO sequence orthology

Genes annotated directly (2):
- Csf1r (colony stimulating factor 1 receptor): part of, IBA; ISO
- Csf1 (colony stimulating factor 1): part of, ISO
